# GGGACGG

Organism: Mus musculus
Source: miEAA, miRBase Seed family mature

microRNAs (1):
- mmu-miR-92b-5p
